microRNA set: GGGGUGC
Species: Mus musculus
Database: miEAA, miRBase Seed family mature

microRNAs (1):
- mmu-miR-342-5p
